Transcription factor: SPIB (Spi-B transcription factor)
Species: Homo sapiens
Database: ChEA3 tissue library, ovary
Content: genes co-expressed with the factor in samples of this tissue

Co-expressed genes (300):
ARL10, TMC8, TSLIG3C, ATAD3C, CTD-2647E9.1, LYPD5, NFKBID, CTLA4, PCDH11Y, BTK, CACNA1D, RP11-492I2.1, FBXL18, RP13-130D24.1, MOCS3, PCDH12, DAQB-331I12.15, IL12RB1, SYT17, POLR3D, SEPTIN1, SPPL2B, SCN3B, SETBP1, RP11-1275J23.3,
CFLAR, ZNF428, LA16C-431H6.6, CUL9, ZC3H12D, RASGRP3, INPP5K, RPS3AP33, CD40LG, RGR, MYH3, RP11-510I6.2, PIK3IP1, TMEM106A, SLA2, RP11-11M20.2, LL0XNC01-116E7.1, SPDYA, ZNF587, NLRC3, TNFRSF13C, SMPX, AACS, CSNK1A1, TRBC1,
GIPR, ADAM5, AC097721.1, SMIM21, RP11-142C4.5, RP5-1166A24.1, FES, RAB42, HNRNPRP1, TFDP2, ZNF101, JMJD7-PLA2G4B, ATP5MC2P4, RPL23AP52, TULP1, WDFY4, ESYT3, HSPD1P6, PCSK7, RP11-325E14.2, KLHL6, TMEM212, MLYCD, LCK, RP11-489M13.1,
DAPK2, PCDHB10, KIF21B, OR7E94P, POMZP3, GAB2, PAX1, TEN1-CDK3, SLC15A1, TBC1D27P, PRR19, NCKAP1L, RP11-375N9.2, RP11-419C19.3, PLA2G2D, RP11-367E12.4, RP11-477L16.2, UBE2L5, C16orf90, RP11-603J24.7, HMGB4, PAICSP4, RP5-916O11.3, RPS6KL1, UBOX5,
KRT18P61, SDHCP2, AKNA, PHOX2B, ARHGAP30, RP11-44M6.3, RPL7P42, OR1AA1P, C2orf92, RPS12P28, TRIM45, FAM135B, ANP32BP3, FTO, TIPE3, RNASE7, RP11-354K4.1, DACT3, CACNA1A, ATF4P1, ATF4P2, FNIP2, PCNX2, GPR82, DBP,
ZNF492, CTC-260E6.12, IGHV5-78, SPATA46, ADGRD2, NLRC5, HSFY1, GTF2IP1, KRT8P33, ZNF579, RP11-1396O13.2, ZNF154, SULT1A1, ZNF718, PLXDC1, FAM204BP, CFAP70, CA5A, THEM5, CARD11, SP7, FXNP2, RPL18AP16, RP11-552F3.12, RP11-428O23.1,
CTC-479C5.12, RP11-178C3.6, TMEM78, RP11-81B10.2, VDAC1P2, CCL21, KCNJ3, TMEM119, AC107982.4, SLC35E3, RASAL3, SGF29, LL0XNC01-131B10.2, RP11-38O23.4, LAIR1, P2RY14, PECAM1, RP11-281O15.2, CHST12, AP3S2, ADGRF3, MDS2, PAQR7, TMED10P1, RP13-93L13.2,
EXOC3, SPIRE2, OR51R1P, GP1BA, RPS3P7, ZNF554, MAP3K6, ZNF674, GABPB2, CFAP107, EP400P1, ZBTB25, MLLT6, MYO1G, SIGLEC16, PPIL3, FAM227A, AC016894.1, CFAP54, LRTOMT, RP11-471B18.1, RPS6KA5, ONECUT3, MAP4K1, RUNX1T1,
CD22, ZMYND12, C4orf36, ABCB10P3, P2RX7, PDE4C, RP11-747H12.5, SLC4A5, ALPK1, RP11-235P11.1, UHRF2P1, ITGAL, RP11-9E13.4, HEMK1, CTD-2501B8.1, VIT, HLA-V, P2RX4, MEF2D, SLC22A20P, BCAS4, SLC25A48, CYSLTR1, FRMPD1, PTPRCAP,
TMEM213, ANXA2P2, CPNE9, CHMP7, ZNF585A, PCDHB1, AP1M1, CCDC88C, LST1, OR2D3, OPRK1, ZNF665, ST13P3, VMAC, RP11-286N22.8, TMEM63A, RP11-29H23.5, ZNF774, HAUS6P3, POU2AF1, C6orf141, IGHV3-42, RP11-117N2.2, SLFN12L, IRF8,
RP11-805F19.4, KIAA0408, MED15P9, SLC4A1, PYCR2, BDH1, P2RX5-TAX1BP3, CCDC88B, HINFP, MS4A10, SRRM1P3, GDPGP1, MYO9B, RAD51D, SWAP70, RP11-526A4.1, PYGM, MORN3, PSD4, SEMA4D, LRMDA, RCSD1, ZNF688, ST8SIA1, SH3GL1P2,
OTUD7A, ZFP90, HBA1, SASH3, MRPL28, SSTR2, NCF4, RGS11, RP5-1092L12.2, CDH8, CD37, CTD-2179L22.1, SHANK3, BCL11B, F2RL3, AC108925.1, GGA2, RP11-12A20.10, RASGRP2, SLC37A2, SLC1A6, SCD5, L3MBTL1, CCR4, SLX4
